Compound: PHENTOLAMINE MESYLATE
Species: Homo sapiens
Database: DGIdb

Targets (9):
- ADRA1A (adrenoceptor alpha 1A): inhibitor; ChEMBL
- ADRA1B (adrenoceptor alpha 1B): inhibitor; ChEMBL
- ADRA1D (adrenoceptor alpha 1D): inhibitor; ChEMBL
- ADRA2A (adrenoceptor alpha 2A): inhibitor; ChEMBL
- ADRA2B (adrenoceptor alpha 2B): inhibitor; ChEMBL
- ADRA2C (adrenoceptor alpha 2C): inhibitor; ChEMBL
- CYP2D6 (cytochrome P450 family 2 subfamily D member 6 (gene/pseudogene)): DTC
- KCNH2 (potassium voltage-gated channel subfamily H member 2): DTC
- NFE2L2 (NFE2 like bZIP transcription factor 2): DTC
